GO term: D-serine biosynthetic process
Species: Mus musculus
Database: Gene Ontology annotations
Description: The chemical reactions and pathways resulting in the formation of D-serine, the D-enantiomer of serine, i.e. (2R)-2-amino-3-hydroxypropanoic acid. D-serine is often formed by racemization of L-serine.
Identifier: GO:0070179
Synonyms: D-serine anabolism; D-serine biosynthesis; D-serine formation; D-serine synthesis
Parent terms: is a amino acid biosynthetic process; is a non-proteinogenic amino acid biosynthetic process
Aspect: biological process
Evidence codes: IBA biological aspect of ancestor; IDA direct assay; IEA electronic annotation; ISO sequence orthology

Genes annotated directly (2):
- Dao (D-amino acid oxidase): involved in, IEA; ISO
- Srr (serine racemase): acts upstream of or within, IDA PMID:10557334; IDA PMID:11054547; IDA PMID:12021263; IDA PMID:15536068; 1 more | involved in, IDA PMID:40259883; IBA; IEA; ISO
